Compound: SYM 2206
Species: Homo sapiens
Database: Probes & Drugs

Targets (7):
- GRIA1 (glutamate ionotropic receptor AMPA type subunit 1): cellular pActivity 5.55
- GRIA2 (glutamate ionotropic receptor AMPA type subunit 2): cellular pActivity 5.55
- GRIA3 (glutamate ionotropic receptor AMPA type subunit 3): cellular pActivity 5.55
- GRIA4 (glutamate ionotropic receptor AMPA type subunit 4): cellular pActivity 5.55
- KMT2A (lysine methyltransferase 2A): biochemical pActivity 5.0
- MEN1 (menin 1): biochemical pActivity 5.0
- THRB (thyroid hormone receptor beta): biochemical pActivity 8.55
